Organism: Gallus gallus
Source: Gene Ontology annotations
Aspect: molecular function
Evidence codes: IBA biological aspect of ancestor; IEA electronic annotation

Genes annotated directly (1):
- SLC31A1 (solute carrier family 31 member 1): enables, IEA; IBA

Genes annotated directly: enables, IEA (6):
- ATP7A (ATPase, Cu++ transporting, alpha polypeptide)
- ATP7B (ATPase copper transporting beta)
- SLC11A2 (solute carrier family 11 member 2)
- SLC31A2 (solute carrier family 31 member 2)
- SLC39A11 (solute carrier family 39 member 11)
- SLC46A3 (solute carrier family 46 member 3)

GO term: copper ion transmembrane transporter activity
Enables the transfer of copper (Cu) ions from one side of a membrane to the other.
Identifier: GO:0005375
Parent terms: is a transition metal ion transmembrane transporter activity
Child terms with annotated genes: P-type monovalent copper transporter activity (2)
